GO term: regulation of organ growth
Species: Caenorhabditis elegans
Database: Gene Ontology annotations
Description: Any process that modulates the frequency, rate or extent of growth of an organ of an organism.
Identifier: GO:0046620
Parent terms: is a regulation of developmental growth; is a regulation of multicellular organismal process
Regulates: regulates organ growth
Child terms with annotated genes: negative regulation of organ growth (1); positive regulation of organ growth (4)
Aspect: biological process
Evidence codes: IBA biological aspect of ancestor

Genes annotated directly (1):
- wts-1 (Serine/threonine-protein kinase WARTS homolog): involved in, IBA

Further genes annotated to more specific terms (5):
- dbl-1 (Protein dbl-1)
- egl-4 (cGMP-dependent protein kinase;cGMP-dependent protein kinase egl-4)
- sma-1 (Spectrin beta chain)
- sma-3 (Dwarfin sma-3)
- sma-4 (Dwarfin sma-4;MH2 domain-containing protein)
